Organism: Mus musculus
Source: singleCellBase
Tissue: Cornea

Markers, PMID 31419300 (3):
- Kera (keratocan)
- Lum (lumican)
- Vim (vimentin)

Cell type: Mesenchymal cells, Cornea
Papers: Single-Cell RNA Transcriptome Helps Define the Limbal/Corneal Epithelial Stem/Early Transit Amplifying Cells and How Autophagy Affects This Population
